Organism: Rattus norvegicus
Source: Gene Ontology annotations
Aspect: cellular component
Evidence codes: IDA direct assay; IEA electronic annotation; ISO sequence orthology; ISS sequence or structural similarity

Genes annotated directly (3):
- Ank3 (ankyrin 3): located in, IDA PMID:17620337
- Sptbn4 (spectrin, beta, non-erythrocytic 4): located in, ISS; IEA; ISO
- Rhbg (Rh family B glycoprotein): located in, ISS; IEA; ISO

Genes annotated directly: located in, IEA; ISO (4):
- Ank1 (ankyrin 1)
- Dmtn (dematin actin binding protein)
- Spta1 (spectrin, alpha, erythrocytic 1)
- Sptb (spectrin, beta, erythrocytic)

GO term: spectrin-associated cytoskeleton
The part of the cytoskeleton composed of spectrin, protein 4.1 and ankyrin. Spectrin-associated cytoskeleton is associated with the plasma membrane.
Identifier: GO:0014731
Parent terms: is a cytoskeleton
